Set: PMC2810662-gb-2009-10-11-r121-S6.XLSX-Sheet2-RREB1 RREB1
Species: Homo sapiens
Database: Enrichr library Rummagene transcription factors
Study: PMC2810662
Set type: gene sets mined from supplementary tables of open-access papers
Resource: https://rummagene.com/

Genes (15):
- BCL6 (BCL6 transcription repressor)
- ETS1 (ETS proto-oncogene 1, transcription factor)
- FOS (Fos proto-oncogene, AP-1 transcription factor subunit)
- GFI1 (growth factor independent 1 transcriptional repressor)
- ID1 (inhibitor of DNA binding 1)
- KLF4 (KLF transcription factor 4)
- LMO2 (LIM domain only 2)
- MAFB (MAF bZIP transcription factor B)
- PPARA (peroxisome proliferator activated receptor alpha)
- PPARG (peroxisome proliferator activated receptor gamma)
- PRDM1 (PR/SET domain 1)
- RARG (retinoic acid receptor gamma)
- SMAD4 (SMAD family member 4)
- SNAI3 (snail family transcriptional repressor 3)
- ZBTB18 (zinc finger and BTB domain containing 18)
